Organism: Rattus norvegicus
Source: Gene Ontology annotations
Aspect: cellular component
Evidence codes: IBA biological aspect of ancestor; IEA electronic annotation; ISO sequence orthology

Genes annotated directly (2):
- Tfrc: part of, IEA; ISO
- Hjv (hemojuvelin BMP co-receptor): part of, IBA; ISO

Genes annotated directly: part of, ISO (4):
B2m, Hfe, Tf, Tfr2

GO term: HFE-transferrin receptor complex
A protein complex containing at least HFE and a transferrin receptor (either TFR1/TFRC or TFR2), proposed to play a role in the sensing of transferrin-bound Fe (Fe2-Tf) on the plasma membrane to regulate hepcidin transcription.
Identifier: GO:1990712
Parent terms: is a plasma membrane signaling receptor complex
